Organism: Homo sapiens
Source: DISEASES (Jensen lab), knowledge channel; confidence from 1 to 5

Genes annotated directly (2):
- SMN1 (survival of motor neuron 1, telomeric): confidence 5, MedlinePlus
- SOD1 (superoxide dismutase 1): confidence 4, AmyCo; UniProtKB-KW | confidence 5, MedlinePlus

Genes annotated directly: confidence 5, MedlinePlus | confidence 4, UniProtKB-KW (27):
DCTN1, TBK1, SETX, ANG, HNRNPA1, PRPH, CHCHD10, FIG4, MATR3, VAPB, FUS, UBQLN2, ERBB4, C9orf72, OPTN, NEFH, ATXN2, SPG11, CHMP2B, SIGMAR1, TRPM7, PFN1, TARDBP, TUBA4A, SQSTM1,
VCP, ALS2

Genes annotated directly: confidence 4, UniProtKB-KW (14):
- ANXA11 (annexin A11)
- CCNF (cyclin F)
- CYLD (CYLD lysine 63 deubiquitinase)
- DAO (D-amino acid oxidase)
- ELP3 (elongator acetyltransferase complex subunit 3)
- FGGY (FGGY carbohydrate kinase domain containing)
- KIF5A (kinesin family member 5A)
- LRP12 (LDL receptor related protein 12)
- MATR3-2
- NEK1 (NIMA related kinase 1)
- SPTLC1 (serine palmitoyltransferase long chain base subunit 1)
- TIA1 (TIA1 cytotoxic granule associated RNA binding protein)
- TMEM106B (transmembrane protein 106B)
- UBQLN4 (ubiquilin 4)

Term: amyotrophic lateral sclerosis
A motor neuron disease that is characterized by muscle spasticity, rapidly progressive weakness due to muscle atrophy, difficulty in speaking, swallowing, and breathing.
Identifier: DOID:332
Synonyms: ALS; AMYOTROPHIC LATERAL SCLEROSIS, TYPICAL; bulbar motor neuron disease; Charcot disease; Gehrig's disease; Gehrig disease
Parent terms: is a spinal cord disease; is a MOTOR NEURON ATROPHY; is a TDP-43 Proteinopathies
Child terms with annotated genes: Frontotemporal Dementia and/or Amyotrophic Lateral Sclerosis (1)
